Organism: Homo sapiens
Source: Harmonizome dataset DISEASES Experimental Gene-Disease Association Evidence Scores 2025
Set type: disease
Association: gene-disease associations by integrating evidence from experimental studies
Measurement: genetic association by data aggregation from genome-wide association and other genetic association studies

Genes (54):
- FTO (FTO alpha-ketoglutarate dependent dioxygenase)
- RPGRIP1L (RPGRIP1 like)
- LGR4 (leucine rich repeat containing G protein-coupled receptor 4)
- LIN7C (lin-7 cell polarity scaffold C)
- MC4R (melanocortin 4 receptor)
- NEGR1 (neuronal growth regulator 1)
- BDNF (brain derived neurotrophic factor)
- TFAP2D (transcription factor AP-2 delta)
- TFAP2B (transcription factor AP-2 beta)
- KCNMA1 (potassium calcium-activated channel subfamily M alpha 1)
- PRKCH (protein kinase C eta)
- GAL3ST3 (galactose-3-O-sulfotransferase 3)
- LEPR (leptin receptor)
- DNAJC6 (DnaJ heat shock protein family (Hsp40) member C6)
- KLC2 (kinesin light chain 2)
- LEPROT (leptin receptor overlapping transcript)
- PACS1 (phosphofurin acidic cluster sorting protein 1)
- SF3B2 (splicing factor 3b subunit 2)
- HOXB1 (homeobox B1)
- HOXB8 (homeobox B8)
- HOXB9 (homeobox B9)
- HOXB2 (homeobox B2)
- HOXB3 (homeobox B3)
- HOXB5 (homeobox B5)
- HOXB4 (homeobox B4)
- HOXB7 (homeobox B7)
- HOXB6 (homeobox B6)
- CD19 (CD19 molecule)
- LAT (linker for activation of T cells)
- TUFM (Tu translation elongation factor, mitochondrial)
- SH2B1 (SH2B adaptor protein 1)
- RABEP2 (rabaptin, RAB GTPase binding effector protein 2)
- CCR3 (C-C motif chemokine receptor 3)
- ATXN2L (ataxin 2 like)
- SPNS1 (SPNS lysolipid transporter 1, lysophospholipid)
- ATP2A1 (ATPase sarcoplasmic/endoplasmic reticulum Ca2+ transporting 1)
- NFATC2IP (nuclear factor of activated T cells 2 interacting protein)
- CCR1 (C-C motif chemokine receptor 1)
- ADCY3 (adenylate cyclase 3)
- CENPO (centromere protein O)
- NCOA1 (nuclear receptor coactivator 1)
- DNAJC27 (DnaJ heat shock protein family (Hsp40) member C27)
- PTRHD1 (peptidyl-tRNA hydrolase domain containing 1)
- TTC39B (tetratricopeptide repeat domain 39B)
- MMS22L (MMS22 like, DNA repair protein)
- KLHL32 (kelch like family member 32)
- MTMR9 (myotubularin related protein 9)
- FAM167A (family with sequence similarity 167 member A)
- SLC35G5 (solute carrier family 35 member G5)
- TMEM18 (transmembrane protein 18)
- NYAP2 (neuronal tyrosine-phosphorylated phosphoinositide-3-kinase adaptor 2)
- TNKS (tankyrase)
- MAF (MAF bZIP transcription factor)
- LYPLAL1 (lysophospholipase like 1)

Gene set: Overnutrition
Updated outdated UMLS CUI. (Human Disease Ontology, DOID_654)
